Organism: Homo sapiens
Source: Probes & Drugs

Targets (12):
- LMNA (lamin A/C): biochemical pActivity 4.45
- RORC (RAR related orphan receptor C): biochemical pActivity 4.85
- ALDH1A1 (aldehyde dehydrogenase 1 family member A1): biochemical pActivity 4.55
- CYP2C9 (cytochrome P450 family 2 subfamily C member 9): biochemical pActivity 5.82
- KMT2A (lysine methyltransferase 2A): biochemical pActivity 4.55
- CYP2D6 (cytochrome P450 family 2 subfamily D member 6 (gene/pseudogene)): biochemical pActivity 4.96
- MAPT (microtubule associated protein tau): biochemical pActivity 4.8
- CYP2C19 (cytochrome P450 family 2 subfamily C member 19): biochemical pActivity 6.4
- HPGD (15-hydroxyprostaglandin dehydrogenase): biochemical pActivity 5.15
- CYP3A4 (cytochrome P450 family 3 subfamily A member 4): biochemical pActivity 5.72
- MEN1 (menin 1): biochemical pActivity 4.55
- NPY5R (neuropeptide Y receptor Y5): biochemical pActivity 7.7

Compound: PD243022
